Set: PMC2716751__F2
Species: Homo sapiens
Database: Harmonizome dataset PFOCR Pathway Figure Associations 2024
Description: The concept of angiotensin II-growth factor cross-talk in ureteric bud morphogenesis (Pathway Figure Optical Character Recognition, )
Study: PMC2716751
Link: https://pfocr.wikipathways.org/figures/PMC2716751__F2.html
Set type: pathway
Association: protein-pathway associations extracted from figures in published literature
Measurement: association by literature curation

Genes (17):
- AGT (angiotensinogen)
- AR (androgen receptor)
- BMP4 (bone morphogenetic protein 4)
- C2 (complement C2)
- EGFR (epidermal growth factor receptor)
- FGF10 (fibroblast growth factor 10)
- FGF7 (fibroblast growth factor 7)
- FOXC1 (forkhead box C1)
- FOXC2 (forkhead box C2)
- FOXD1 (forkhead box D1)
- GDNF (glial cell derived neurotrophic factor)
- PAX2 (paired box 2)
- ROBO2 (roundabout guidance receptor 2)
- SLIT2 (slit guidance ligand 2)
- SPRY1 (sprouty RTK signaling antagonist 1)
- WNT11 (Wnt family member 11)
- WNT9B (Wnt family member 9B)
